Organism: Homo sapiens
Source: Enrichr library Rare Diseases AutoRIF Gene Lists
Set type: genes associated with a disease
Resource: https://amp.pharm.mssm.edu/geneshot/

Genes (71):
- AIRE (autoimmune regulator)
- ALMS1 (ALMS1 centrosome and basal body associated protein)
- APP (amyloid beta precursor protein)
- AQP2 (aquaporin 2)
- ATF6 (activating transcription factor 6)
- AVP (arginine vasopressin)
- AVPR2 (arginine vasopressin receptor 2)
- BCR (BCR activator of RhoGEF and GTPase)
- BRAF (B-Raf proto-oncogene, serine/threonine kinase)
- CASP3 (caspase 3)
- CD1A (CD1a molecule)
- CD274 (CD274 molecule)
- CD4 (CD4 molecule)
- CD68 (CD68 molecule)
- CD7 (CD7 molecule)
- CLC (Charcot-Leyden crystal galectin)
- CLCNKB (chloride voltage-gated channel Kb)
- CPM (carboxypeptidase M)
- CRH (corticotropin releasing hormone)
- CTLA4 (cytotoxic T-lymphocyte associated protein 4)
- CTNS (cystinosin, lysosomal cystine transporter)
- DCT (dopachrome tautomerase)
- ECD (ecdysoneless cell cycle regulator)
- F5 (coagulation factor V)
- FURIN (furin, paired basic amino acid cleaving enzyme)
- GALE (UDP-galactose-4-epimerase)
- GAN (gigaxonin)
- GHRH (growth hormone releasing hormone)
- GLI2 (GLI family zinc finger 2)
- GRK5 (G protein-coupled receptor kinase 5)
- HP (haptoglobin)
- HPR (haptoglobin-related protein)
- IGF1 (insulin like growth factor 1)
- IGFBP1 (insulin like growth factor binding protein 1)
- INS (insulin)
- KIT (KIT proto-oncogene, receptor tyrosine kinase)
- KLHL27 (kelch like family member 27)
- LAT (linker for activation of T cells)
- LIPH (lipase H)
- MAPK1 (mitogen-activated protein kinase 1)
- MARCO (macrophage receptor with collagenous structure)
- MOK (MOK protein kinase)
- NOTO (notochord homeobox)
- NR1H3 (nuclear receptor subfamily 1 group H member 3)
- OAT (ornithine aminotransferase)
- OXT (oxytocin/neurophysin I prepropeptide)
- PKD2 (polycystin 2, transient receptor potential cation channel)
- POMC (proopiomelanocortin)
- POR (cytochrome p450 oxidoreductase)
- PRL (prolactin)
- PTGS1 (prostaglandin-endoperoxide synthase 1)
- PTGS2 (prostaglandin-endoperoxide synthase 2)
- PTS (6-pyruvoyltetrahydropterin synthase)
- REN (renin)
- SEL1L (SEL1L adaptor subunit of SYVN1 ubiquitin ligase)
- SLC12A1 (solute carrier family 12 member 1)
- SLC12A3 (solute carrier family 12 member 3)
- SQSTM1 (sequestosome 1)
- SRI (sorcin)
- STAM (signal transducing adaptor molecule)
- TAT (tyrosine aminotransferase)
- TDO2 (tryptophan 2,3-dioxygenase)
- TG (thyroglobulin)
- TNF (tumor necrosis factor)
- TPO (thyroid peroxidase)
- TRH (thyrotropin releasing hormone)
- TRPV1 (transient receptor potential cation channel subfamily V member 1)
- TRPV4 (transient receptor potential cation channel subfamily V member 4)
- TSHR (thyroid stimulating hormone receptor)
- WFS1 (wolframin ER transmembrane glycoprotein)
- ZIC2 (Zic family zinc finger 2)

Set: Neurogenic diabetes insipidus
